microRNA set: mRNA 5'-splice site recognition
Species: Mus musculus
Database: miEAA, miRPathDB GO Biological process mature

microRNAs (5):
mmu-miR-100-3p mmu-miR-128-3p mmu-miR-186-5p mmu-miR-203-3p mmu-miR-7085-3p
